Organism: Homo sapiens
Source: Enrichr library Rare Diseases GeneRIF ARCHS4 Predictions
Set type: genes associated with a disease
Resource: https://www.ncbi.nlm.nih.gov/gene/about-generif

Genes (200):
ABCC1 ABCD1 ACSL1 ADAM8 ADCY7 ADGRE2 ADGRE5 AMPD3 ANXA11 AP5B1 APOBR ARAP1 ARHGAP27 ARHGEF2 ARRB2 BCL3 CD4 CD68 CEBPB CHMP4B CHPF2 CHST11 CHST15 CLCN7 CMTR1
CSF2RB CTDSP1 CTSA CTSZ CYTH1 CYTH4 DENND5A DNM2 DOCK2 EFHD2 EHBP1L1 EHD1 ELF4 ELL EMILIN2 EML3 FBRS FCGRT FERMT3 FLII FMNL1 FOSL2 FURIN GAA GAK
GMIP GNAI2 GRAMD1A GRINA GRK2 GRN HCK HCLS1 HELZ2 HLA-A HLA-E ICAM1 IFNGR2 IGF2R IKBKG IL10RA IL13RA1 IL17RA IL4R ISY1-RAB43 ITGAX KDM6B KHNYN KLF13 LAMP1
LAPTM5 LASP1 LCP1 LGALS9 LILRB2 LILRB3 LITAF LRP10 LYN MAFG MAN2B1 MAP2K3 MAP3K3 MAPKAPK2 MCL1 MGAT1 MOB3C MOGS MSN MVP MYH9 MYO9B NADK NBEAL2 NCF2
NCKAP1L NCOA4 NFKB1 NFKB2 NINJ1 NOD2 NUCB1 OGFR OSCAR PACSIN2 PARP10 PBX2 PFKFB3 PICALM PIK3AP1 PIK3R5 PILRA PIM3 PLAUR PLCB2 PLEKHM2 PLEKHO2 PNPLA6 PPP1R18 PPP6R1
PRKCD PTPN1 PTPRJ RAB35 RAB5C RAPGEF1 RELB RELT RHOG RIN3 RIPK1 RNF19B RPS6KA1 SBNO2 SDF4 SEPTIN9 SH2B3 SH3BP1 SIGLEC9 SIRPA SLC15A3 SLC16A3 SLC6A6 SMAP2 SPHK1
SPI1 SQOR STAT5A STAT5B STAT6 STK40 STX11 STXBP2 SUN2 SUPT6H SZRD1 TAP1 TBC1D2B TBXAS1 TCIRG1 TEP1 TFE3 TGFB1 TGOLN2 THEMIS2 TICAM1 TLN1 TLR2 TLR4 TLR8
TMBIM1 TMEM127 TNFAIP2 TNFRSF14 TNFRSF1A TNFRSF1B TNIP1 TOM1 TPP1 TRAPPC10 TRIM25 TYK2 TYMP UNC13D UNC93B1 UPF1 USP12 VASP WDR1 WDR81 WIPF1 ZC3H12A ZDHHC5 ZNF710 ZYX

Gene set: Polycythemia vera
